Gene list: GPCR ligand binding
Species: Homo sapiens
Database: Harmonizome dataset Reactome Pathways 2024
Link: https://reactome.org/PathwayBrowser/#/R-HSA-500792
Set type: pathway
Association: protein-pathway associations from curated pathways
Measurement: association by literature curation

Genes (464):
ACKR1 ACKR2 ACKR3 ACKR4 ADCYAP1 ADCYAP1R1 ADGRE1 ADGRE2 ADGRE3 ADGRE5 ADM ADM2 ADORA1 ADORA2A ADORA2B ADORA3 ADRA1A ADRA1B ADRA1D ADRA2A ADRA2B ADRA2C ADRB1 ADRB2 ADRB3
AGT AGTR1 AGTR2 ANXA1 APLN APLNR APP AVP AVPR1A AVPR1B AVPR2 BDKRB1 BDKRB2 BRS3 C3 C3AR1 C5 C5AR1 C5AR2 CALCA CALCB CALCR CALCRL CASR CCK
CCKAR CCKBR CCL1 CCL11 CCL13 CCL16 CCL17 CCL19 CCL2 CCL20 CCL21 CCL22 CCL23 CCL25 CCL27 CCL28 CCL3 CCL3L1 CCL4 CCL5 CCL7 CCR1 CCR10 CCR2 CCR3
CCR4 CCR5 CCR6 CCR7 CCR8 CCR9 CCRL2 CD55 CGA CHRM1 CHRM2 CHRM3 CHRM4 CHRM5 CMKLR1 CNR1 CNR2 CORT CRH CRHBP CRHR1 CRHR2 CX3CL1 CX3CR1 CXCL1
CXCL10 CXCL11 CXCL12 CXCL13 CXCL16 CXCL2 CXCL3 CXCL5 CXCL6 CXCL8 CXCL9 CXCR1 CXCR2 CXCR3 CXCR4 CXCR5 CXCR6 CYSLTR1 CYSLTR2 DHH DRD1 DRD2 DRD3 DRD4 DRD5
ECE1 ECE2 EDN1 EDN2 EDN3 EDNRA EDNRB F2 F2R F2RL1 F2RL2 F2RL3 FFAR1 FFAR2 FFAR3 FFAR4 FPR1 FPR2 FPR3 FSHB FSHR FZD1 FZD10 FZD2 FZD3
FZD4 FZD5 FZD6 FZD7 FZD8 FZD9 GABBR1 GABBR2 GAL GALR1 GALR2 GALR3 GCG GCGR GHRH GHRHR GHRL GHSR GIP GIPR GLP1R GLP2R GNAS GNB1 GNB2
GNB3 GNB4 GNB5 GNG10 GNG11 GNG12 GNG13 GNG2 GNG3 GNG4 GNG5 GNG7 GNG8 GNGT1 GNGT2 GNRH1 GNRH2 GNRHR GPBAR1 GPER1 GPHA2 GPHB5 GPR132 GPR143 GPR17
GPR18 GPR183 GPR31 GPR35 GPR37 GPR37L1 GPR39 GPR4 GPR55 GPR65 GPR68 GPRC6A GRM1 GRM2 GRM3 GRM4 GRM5 GRM6 GRM7 GRM8 GRP GRPR HCAR1 HCAR2 HCAR3
HCRT HCRTR1 HCRTR2 HEBP1 HRH1 HRH2 HRH3 HRH4 HTR1A HTR1B HTR1D HTR1E HTR1F HTR2A HTR2B HTR2C HTR4 HTR5A HTR6 HTR7 IAPP IHH INSL3 INSL5 KEL
KISS1 KISS1R KNG1 LHB LHCGR LPAR1 LPAR2 LPAR3 LPAR4 LPAR5 LPAR6 LTB4R LTB4R2 MC1R MC2R MC3R MC4R MC5R MCHR1 MCHR2 MLN MLNR MTNR1A MTNR1B NLN
NMB NMBR NMS NMU NMUR1 NMUR2 NPB NPBWR1 NPBWR2 NPFF NPFFR1 NPFFR2 NPS NPSR1 NPW NPY NPY1R NPY2R NPY4R NPY5R NTS NTSR1 NTSR2 OPN1LW OPN1MW
OPN1SW OPN3 OPN4 OPN5 OPRD1 OPRK1 OPRL1 OPRM1 OXER1 OXGR1 OXT OXTR P2RY1 P2RY10 P2RY11 P2RY12 P2RY13 P2RY14 P2RY2 P2RY4 P2RY6 PDYN PENK PF4 PLPPR1
PLPPR2 PLPPR3 PLPPR4 PLPPR5 PMCH PNOC POMC PPBP PPY PRLH PRLHR PROK1 PROK2 PROKR1 PROKR2 PSAP PTAFR PTCH1 PTCH2 PTGDR PTGDR2 PTGER1 PTGER2 PTGER3 PTGER4
PTGFR PTGIR PTH PTH1R PTH2 PTH2R PTHLH PYY QRFP QRFPR RAMP1 RAMP2 RAMP3 RGR RHO RLN2 RLN3 RRH RXFP1 RXFP2 RXFP3 RXFP4 S1PR1 S1PR2 S1PR3
S1PR4 S1PR5 SAA1 SCT SCTR SHH SMO SST SSTR1 SSTR2 SSTR3 SSTR4 SSTR5 SUCNR1 TAAR1 TAAR2 TAAR5 TAAR6 TAAR8 TAAR9 TAC1 TAC3 TACR1 TACR2 TACR3
TAS1R1 TAS1R2 TAS1R3 TAS2R1 TAS2R10 TAS2R13 TAS2R14 TAS2R16 TAS2R19 TAS2R20 TAS2R3 TAS2R30 TAS2R31 TAS2R38 TAS2R39 TAS2R4 TAS2R40 TAS2R41 TAS2R42 TAS2R43 TAS2R45 TAS2R46 TAS2R5 TAS2R50 TAS2R60
TAS2R7 TAS2R8 TAS2R9 TBXA2R TRH TRHR TSHB TSHR UCN UCN2 UCN3 UTS2 UTS2B UTS2R VIP VIPR1 VIPR2 WNT1 WNT10A WNT10B WNT11 WNT16 WNT2 WNT2B WNT3
WNT3A WNT4 WNT5A WNT6 WNT7A WNT7B WNT8A WNT8B WNT9A WNT9B XCL1 XCL2 XCR1 XK
